Cell type: Ovarian cortex cells, Gonad
Species: Gallus gallus
Database: singleCellBase
Papers: Insights into Gonadal Sex Differentiation Provided by Single-Cell Transcriptomics in the Chicken Embryo
Tissue: Gonad

Markers, PMID 32268081 (3):
KRT18, KRT24, KRT7
